SETD1A (Homo sapiens): relations recorded in curated interaction databases

SETD1A interacts with AAGAB (IntAct) [PMID 28877994]; AAK1 (IntAct) [PMID 28877994]; AASDHPPT (IntAct) [PMID 28877994]; ABLIM1 (IntAct) [PMID 28877994]; ACAA1 (IntAct) [PMID 28877994]; ACAT1 (IntAct) [PMID 28877994]; ACLY (IntAct) [PMID 28877994]; ACTC1 (IntAct) [PMID 28877994]; ACTG1 (IntAct) [PMID 28877994]; ACTL8 (IntAct) [PMID 28877994]; ACTN1 (IntAct) [PMID 28877994]; ACTN4 (IntAct) [PMID 28877994]; ACTR1A (IntAct) [PMID 28877994]; ACTR2 (IntAct) [PMID 28877994]; ACTR3 (IntAct) [PMID 28877994]; ADA (IntAct) [PMID 28877994]; ADD1 (IntAct) [PMID 28877994]; ADD3 (IntAct) [PMID 28877994]; ADRM1 (IntAct) [PMID 28877994]; AGO2 (IntAct) [PMID 28877994]; AHCY (IntAct) [PMID 28877994]; AHNAK (IntAct/BioGRID) [PMID 28877994, 31076518]; AHSA1 (IntAct) [PMID 28877994]; AIMP1 (IntAct) [PMID 28877994]; AIMP2 (IntAct) [PMID 28877994].
SETD1A interacts with ALDOA (IntAct) [PMID 28877994]; ALPG (IntAct) [PMID 28877994]; ALPI (IntAct) [PMID 28877994]; ANAPC7 (BioGRID) [PMID 31076518]; ANXA2 (IntAct) [PMID 28877994]; ANXA7 (IntAct) [PMID 28877994]; AP1B1 (IntAct) [PMID 28877994]; AP1G1 (IntAct) [PMID 28877994]; AP1M1 (IntAct) [PMID 28877994]; AP1M2 (IntAct) [PMID 28877994]; AP2A1 (IntAct) [PMID 28877994]; AP2A2 (IntAct) [PMID 28877994]; AP2B1 (IntAct) [PMID 28877994]; AP2M1 (IntAct) [PMID 28877994]; APOBEC3F (IntAct) [PMID 28877994]; APOE (IntAct) [PMID 28877994]; ARFGAP1 (IntAct) [PMID 28877994]; ARHGAP10 (BioGRID) [PMID 31076518]; ARPC1A (IntAct) [PMID 28877994]; ARPC1B (IntAct) [PMID 28877994]; ARPC2 (IntAct) [PMID 28877994]; ASH2L (IntAct/DIP/BioGRID/HPRD) [PMID 12670868, 16253997, 17998332, 20305087, 21653943, 22939629 and 11 more]; ATN1 (BioGRID) [PMID 24981860]; ATP1A1 (IntAct) [PMID 28877994]; ATP1B3 (IntAct) [PMID 28877994].
SETD1A interacts with ATP6AP1 (IntAct) [PMID 28877994]; ATP6V0A1 (IntAct) [PMID 28877994]; ATP6V0D1 (IntAct) [PMID 28877994]; ATP6V1A (IntAct) [PMID 28877994]; ATP6V1C1 (IntAct) [PMID 28877994]; ATXN2L (IntAct) [PMID 28877994]; AURKA (IntAct) [PMID 28877994]; BAG2 (BioGRID) [PMID 33961781]; BAG5 (IntAct) [PMID 28877994]; BASP1 (IntAct) [PMID 28877994]; BIN1 (IntAct) [PMID 28877994]; BMP2K (IntAct) [PMID 28877994]; BOD1L1 (IntAct/BioGRID) [PMID 24981860, 26496610, 28877994, 31076518]; BRCA1 (BioGRID) [PMID 26831064]; BST2 (IntAct) [PMID 28877994]; BUB3 (IntAct/BioGRID) [PMID 24981860, 28877994]; BZW1 (IntAct) [PMID 28877994]; C10orf88 (IntAct) [PMID 28877994]; C1QBP (IntAct) [PMID 28877994]; C1orf198 (IntAct) [PMID 28877994]; C1orf35 (IntAct) [PMID 28877994]; CADM1 (IntAct) [PMID 28877994]; CALCOCO1 (IntAct) [PMID 28877994]; CALCOCO2 (IntAct) [PMID 28877994]; CALD1 (IntAct) [PMID 28877994].
SETD1A interacts with CALR (IntAct) [PMID 28877994]; CAMK2D (IntAct/BioGRID) [PMID 28514442, 33961781]; CAPRIN1 (IntAct) [PMID 28877994]; CAPZA1 (IntAct) [PMID 28877994]; CAPZA2 (IntAct) [PMID 28877994]; CASK (IntAct) [PMID 28877994]; CBX3 (BioGRID) [PMID 31076518]; CCAR2 (IntAct) [PMID 28877994]; CCNF (BioGRID) [PMID 33729478]; CCNK (BioGRID) [PMID 29474905]; CCNY (IntAct) [PMID 28877994]; CCT3 (IntAct) [PMID 28877994]; CCT5 (IntAct) [PMID 28877994]; CCT6A (IntAct) [PMID 28877994]; CCT8 (IntAct) [PMID 28877994]; CD2AP (IntAct) [PMID 28877994]; CD55 (IntAct) [PMID 28877994]; CDC42BPB (BioGRID) [PMID 31076518]; CDCA3 (IntAct) [PMID 28877994]; CDH1 (IntAct) [PMID 28877994]; CEBPA (IntAct) [PMID 28877994]; CFL1 (IntAct) [PMID 28877994]; CGN (IntAct) [PMID 28877994]; CHD4 (BioGRID) [PMID 31076518]; CHD8 (BioGRID) [PMID 31076518].
SETD1A interacts with CHMP4B (IntAct) [PMID 28877994]; CHORDC1 (IntAct) [PMID 28877994]; CHST5 (BioGRID) [PMID 33961781]; CIAO1 (IntAct) [PMID 28877994]; CIAPIN1 (IntAct) [PMID 28877994]; CKAP4 (IntAct) [PMID 28877994]; CKB (IntAct) [PMID 28877994]; CLDND1 (IntAct) [PMID 28877994]; CLINT1 (IntAct) [PMID 28877994]; CLNS1A (IntAct) [PMID 28877994]; CLTA (IntAct) [PMID 28877994]; CLTB (IntAct) [PMID 28877994]; CLTC (IntAct) [PMID 28877994]; CLU (IntAct) [PMID 28877994]; CMAS (IntAct) [PMID 28877994]; CNN2 (IntAct) [PMID 28877994]; CNN3 (IntAct) [PMID 28877994]; CNP (IntAct) [PMID 28877994]; CNTN4 (IntAct) [PMID 28877994]; COBL (IntAct) [PMID 28877994]; COBLL1 (IntAct) [PMID 28877994]; COPG1 (IntAct) [PMID 28877994]; COPS3 (IntAct) [PMID 28877994]; COPS4 (IntAct) [PMID 28877994]; CORO1B (IntAct) [PMID 28877994].
SETD1A interacts with CORO1C (IntAct) [PMID 28877994]; CPNE1 (IntAct) [PMID 28877994]; CPSF3 (IntAct) [PMID 28877994]; CRACD (IntAct) [PMID 28877994]; CREBBP (BioGRID) [PMID 16061203]; CRKL (IntAct) [PMID 28877994]; CSNK1A1 (IntAct) [PMID 28877994]; CSNK1D (IntAct) [PMID 28877994]; CSNK1G3 (IntAct) [PMID 28877994]; CSNK2A1 (IntAct/BioGRID) [PMID 28877994, 31076518]; CT45A5 (BioGRID) [PMID 33961781]; CTCF (BioGRID) [PMID 31076518]; CTDSP2 (BioGRID) [PMID 26186194]; CTNNA1 (IntAct) [PMID 28877994]; CTNNB1 (IntAct) [PMID 28877994]; CTNND1 (IntAct) [PMID 28877994]; CTTN (IntAct) [PMID 28877994]; CXADR (IntAct) [PMID 28877994]; CXXC1 (IntAct/BioGRID/HPRD) [PMID 16253997, 17355966, 17998332, 18082152, 18680430, 19410543 and 13 more]; DAB2 (IntAct) [PMID 28877994]; DAXX (BioGRID) [PMID 33961781]; DBN1 (IntAct) [PMID 28877994]; DCAF4 (BioGRID) [PMID 30945288]; DCAF7 (IntAct) [PMID 28877994]; DCP1A (IntAct) [PMID 28877994].
SETD1A interacts with DCP1B (IntAct) [PMID 28877994]; DCUN1D3 (IntAct) [PMID 28877994]; DDX1 (IntAct) [PMID 28877994]; DDX17 (IntAct) [PMID 28877994]; DDX20 (IntAct) [PMID 28877994]; DDX21 (IntAct) [PMID 28877994]; DDX3X (IntAct) [PMID 28877994]; DDX41 (IntAct) [PMID 28877994]; DDX42 (IntAct) [PMID 28877994]; DDX5 (IntAct/BioGRID) [PMID 28877994, 29474905]; DDX6 (IntAct) [PMID 28877994]; DENND1A (IntAct) [PMID 28877994]; DHCR7 (IntAct) [PMID 28877994]; DHPS (IntAct) [PMID 28877994]; DHX15 (IntAct) [PMID 28877994]; DICER1 (IntAct) [PMID 28877994]; DLG1 (IntAct) [PMID 28877994]; DLST (IntAct) [PMID 28877994]; DNAJA1 (IntAct/BioGRID) [PMID 28877994, 29474905]; DNAJA2 (IntAct) [PMID 28877994]; DNAJA3 (IntAct) [PMID 28877994]; DNAJB1 (IntAct) [PMID 28877994]; DNAJB11 (IntAct) [PMID 28877994]; DNAJB12 (IntAct) [PMID 28877994]; DNAJB2 (IntAct) [PMID 28877994].
SETD1A interacts with DNMBP (IntAct) [PMID 28877994]; DPP4 (IntAct) [PMID 28877994]; DPY30 (IntAct/BioGRID) [PMID 17500065, 23453808, 23870121, 24981860, 31076518]; DRG1 (IntAct) [PMID 28877994]; DSG2 (IntAct) [PMID 28877994]; DSP (IntAct) [PMID 28877994]; E2F1 (IntAct/DIP) [PMID 20622854]; EDA (IntAct/BioGRID) [PMID 26186194, 28514442, 33961781]; EDC3 (IntAct) [PMID 28877994]; EDC4 (IntAct) [PMID 28877994]; EEF1A1 (IntAct) [PMID 28877994]; EEF1D (IntAct) [PMID 28877994]; EEF1G (IntAct) [PMID 28877994]; EEF2 (IntAct) [PMID 28877994]; EHD1 (IntAct) [PMID 28877994]; EIF2S1 (IntAct) [PMID 28877994]; EIF3A (IntAct) [PMID 28877994]; EIF3B (IntAct) [PMID 28877994]; EIF3D (IntAct) [PMID 28877994]; EIF3G (IntAct) [PMID 28877994]; EIF3H (IntAct) [PMID 28877994]; EIF3I (IntAct) [PMID 28877994]; EIF3J (IntAct) [PMID 28877994]; EIF3M (IntAct) [PMID 28877994]; EIF4A1 (IntAct) [PMID 28877994].
SETD1A interacts with EIF4A3 (IntAct) [PMID 28877994]; EIF4B (IntAct) [PMID 28877994]; EIF4ENIF1 (IntAct) [PMID 28877994]; ELAVL1 (IntAct) [PMID 28877994]; ELF1 (IntAct/BioGRID) [PMID 35140242]; ELF2 (IntAct/BioGRID) [PMID 31076518, 35140242]; ELF4 (IntAct/BioGRID) [PMID 35140242]; ELK3 (IntAct/BioGRID) [PMID 35140242]; EMD (IntAct) [PMID 28877994]; EML4 (IntAct) [PMID 28877994]; EMP2 (IntAct) [PMID 28877994]; EP300 (IntAct/BioGRID) [PMID 23870121]; EPB41L1 (IntAct/BioGRID) [PMID 28877994, 33961781]; EPB41L2 (IntAct/BioGRID) [PMID 28514442, 28877994, 33961781]; EPB41L3 (IntAct/BioGRID) [PMID 24366813, 33961781]; EPB41L4B (BioGRID) [PMID 33961781]; EPB41L5 (IntAct/BioGRID) [PMID 28514442, 28877994, 33961781]; EPCAM (IntAct) [PMID 28877994]; EPN1 (IntAct) [PMID 28877994]; EPN3 (IntAct) [PMID 28877994]; EPRS1 (IntAct) [PMID 28877994]; EPS15 (IntAct) [PMID 28877994]; EPS15L1 (IntAct) [PMID 28877994]; EPS8L2 (IntAct) [PMID 28877994]; EPSTI1 (IntAct) [PMID 28877994].
SETD1A interacts with ERAL1 (IntAct) [PMID 28877994]; ERLIN1 (IntAct) [PMID 28877994]; ERLIN2 (IntAct) [PMID 28877994]; ERP44 (IntAct) [PMID 28877994]; ESR2 (BioGRID) [PMID 29509190]; EXOSC7 (IntAct) [PMID 28877994]; EXOSC8 (IntAct) [PMID 28877994]; EZH2 (BioGRID) [PMID 27634302]; EZR (IntAct) [PMID 28877994]; FAM221A (IntAct) [PMID 28877994]; FARP1 (IntAct) [PMID 28877994]; FASN (IntAct) [PMID 28877994]; FBXO22 (IntAct) [PMID 28877994]; FCHO2 (IntAct) [PMID 28877994]; FDFT1 (IntAct) [PMID 28877994]; FEV (IntAct/BioGRID) [PMID 35140242]; FGF11 (BioGRID) [PMID 33961781]; FGFRL1 (BioGRID) [PMID 33961781]; FH (IntAct) [PMID 28877994]; FHL2 (BioGRID) [PMID 31076518]; FHL3 (BioGRID) [PMID 31076518]; FLII (IntAct) [PMID 28877994]; FLNA (IntAct) [PMID 28877994]; FLOT1 (IntAct) [PMID 28877994]; FLOT2 (IntAct) [PMID 28877994].
SETD1A interacts with FMNL2 (IntAct) [PMID 28877994]; FMR1 (IntAct) [PMID 28877994]; FN3K (IntAct) [PMID 28877994]; FOLR1 (IntAct) [PMID 28877994]; FUS (IntAct) [PMID 28877994]; FXR1 (IntAct) [PMID 28877994]; G3BP1 (IntAct) [PMID 28877994]; G3BP2 (IntAct) [PMID 28877994]; GAK (IntAct) [PMID 28877994]; GANAB (IntAct) [PMID 28877994]; GAPDH (IntAct) [PMID 28877994]; GDI2 (IntAct) [PMID 28877994]; GEMIN2 (IntAct) [PMID 28877994]; GEMIN4 (IntAct) [PMID 28877994]; GEMIN5 (IntAct) [PMID 28877994]; GEMIN8 (IntAct) [PMID 28877994]; GGH (IntAct) [PMID 28877994]; GIPC1 (IntAct) [PMID 28877994]; GJA1 (IntAct) [PMID 28877994]; GLDC (IntAct) [PMID 28877994]; GLG1 (IntAct) [PMID 28877994]; GLRX3 (IntAct) [PMID 28877994]; GNA11 (IntAct) [PMID 28877994]; GNA13 (IntAct) [PMID 28877994]; GNAI2 (IntAct) [PMID 28877994].
SETD1A interacts with GNAI3 (IntAct) [PMID 28877994]; GNAQ (IntAct) [PMID 28877994]; GNAS (IntAct) [PMID 28877994]; GNB1 (IntAct) [PMID 28877994]; GNB2 (IntAct) [PMID 28877994]; GNPDA1 (IntAct) [PMID 28877994]; GPC1 (IntAct) [PMID 28877994]; GPC3 (IntAct) [PMID 28877994]; GPRC5A (IntAct) [PMID 28877994]; GPRC5C (IntAct) [PMID 28877994]; GRWD1 (BioGRID) [PMID 34933446]; GSN (IntAct) [PMID 28877994]; GTF2I (IntAct) [PMID 28877994]; GULP1 (IntAct) [PMID 28877994]; H1-2 (IntAct) [PMID 28877994]; H1-5 (IntAct) [PMID 28877994]; H2AC11 (BioGRID) [PMID 33961781]; H2AC13 (BioGRID) [PMID 33961781]; H2AC15 (BioGRID) [PMID 33961781]; H2AC16 (BioGRID) [PMID 33961781]; H2AC17 (BioGRID) [PMID 33961781]; H2AC4 (BioGRID) [PMID 27248496, 33961781]; H2AC8 (BioGRID) [PMID 27248496, 33961781]; H2BC3 (BioGRID) [PMID 27248496]; H3C1 (BioGRID) [PMID 19410543, 23453808, 23870121].
SETD1A interacts with H3C10 (BioGRID) [PMID 19410543, 23453808, 23870121]; H3C11 (BioGRID) [PMID 19410543, 23453808, 23870121]; H3C12 (BioGRID) [PMID 19410543, 23453808, 23870121]; H3C13 (BioGRID) [PMID 22266653]; H3C14 (BioGRID) [PMID 22266653]; H3C15 (BioGRID) [PMID 22266653]; H3C2 (BioGRID) [PMID 19410543, 23453808, 23870121]; H3C3 (BioGRID) [PMID 19410543, 23453808, 23870121]; H3C4 (BioGRID) [PMID 19410543, 23453808, 23870121]; H3C6 (BioGRID) [PMID 19410543, 23453808, 23870121]; H3C7 (BioGRID) [PMID 19410543, 23453808, 23870121]; H3C8 (BioGRID) [PMID 19410543, 23453808, 23870121]; H4C1 (BioGRID) [PMID 27248496]; H4C11 (BioGRID) [PMID 27248496]; H4C12 (BioGRID) [PMID 27248496]; H4C13 (BioGRID) [PMID 27248496]; H4C14 (BioGRID) [PMID 27248496]; H4C15 (BioGRID) [PMID 27248496]; H4C16 (BioGRID) [PMID 27248496]; H4C2 (BioGRID) [PMID 27248496]; H4C3 (BioGRID) [PMID 27248496]; H4C4 (BioGRID) [PMID 27248496]; H4C5 (BioGRID) [PMID 27248496]; H4C6 (BioGRID) [PMID 27248496]; H4C8 (BioGRID) [PMID 27248496].
SETD1A interacts with H4C9 (BioGRID) [PMID 27248496]; HADHA (IntAct) [PMID 28877994]; HADHB (IntAct) [PMID 28877994]; HCFC1 (IntAct/DIP/BioGRID/HPRD) [PMID 12670868, 17998332, 20622854, 24981860, 27563068, 28877994 and 2 more]; HCFC2 (IntAct/BioGRID) [PMID 24981860, 28514442, 33961781]; HDAC6 (BioGRID) [PMID 31076518]; HDLBP (IntAct) [PMID 28877994]; HELZ (IntAct) [PMID 28877994]; HEXIM1 (HPRD) [PMID 12670868, 16253997]; HIP1 (IntAct) [PMID 28877994]; HLA-A (IntAct) [PMID 28877994]; HNF4A (IntAct/BioGRID) [PMID 35140242]; HNRNPA0 (IntAct) [PMID 28877994]; HNRNPA1 (IntAct) [PMID 28877994]; HNRNPA2B1 (IntAct) [PMID 28877994]; HNRNPA3 (IntAct) [PMID 28877994]; HNRNPAB (IntAct) [PMID 28877994]; HNRNPC (IntAct) [PMID 28877994]; HNRNPD (IntAct) [PMID 28877994]; HNRNPDL (IntAct) [PMID 28877994]; HNRNPF (IntAct) [PMID 28877994]; HNRNPH3 (IntAct) [PMID 28877994]; HNRNPK (IntAct) [PMID 28877994]; HNRNPL (IntAct) [PMID 28877994]; HNRNPM (IntAct) [PMID 28877994].
SETD1A interacts with HSD17B4 (IntAct) [PMID 28877994]; HSDL2 (IntAct) [PMID 28877994]; HSP90AA1 (IntAct) [PMID 28877994]; HSP90AB1 (IntAct) [PMID 28877994]; HSP90B1 (IntAct) [PMID 28877994]; HSPA1A (IntAct/BioGRID) [PMID 28877994, 29474905, 31076518]; HSPA1B (IntAct/BioGRID) [PMID 28877994, 29474905, 31076518]; HSPA5 (IntAct/BioGRID) [PMID 28877994, 35831314]; HSPA7 (BioGRID) [PMID 29474905, 31076518]; HSPA8 (IntAct/BioGRID) [PMID 28877994, 35831314]; HSPA9 (IntAct) [PMID 28877994]; HSPBP1 (IntAct) [PMID 28877994]; HSPD1 (IntAct) [PMID 28877994]; HSPH1 (IntAct) [PMID 28877994]; HYCC1 (IntAct) [PMID 28877994]; IARS1 (IntAct) [PMID 28877994]; IDH1 (IntAct) [PMID 28877994]; IGF2BP1 (IntAct) [PMID 28877994]; IGF2BP2 (IntAct) [PMID 28877994]; IGF2BP3 (IntAct) [PMID 28877994]; ILF2 (IntAct) [PMID 28877994]; INPP5A (IntAct) [PMID 28877994]; INSRR (BioGRID) [PMID 33961781]; IQGAP1 (IntAct) [PMID 28877994]; ITM2B (IntAct) [PMID 28877994].
SETD1A interacts with JUP (IntAct) [PMID 28877994]; KANSL1 (BioGRID) [PMID 24981860]; KANSL2 (BioGRID) [PMID 24981860]; KANSL3 (BioGRID) [PMID 24981860]; KAT14 (BioGRID) [PMID 24981860]; KAT8 (BioGRID) [PMID 24981860]; KCTD3 (IntAct) [PMID 28877994]; KDM6A (BioGRID) [PMID 24981860]; KHDRBS1 (IntAct) [PMID 28877994]; KHSRP (IntAct) [PMID 28877994]; KIF5B (IntAct) [PMID 28877994]; KIN (IntAct) [PMID 28877994]; KLF12 (IntAct/BioGRID) [PMID 35140242]; KLF8 (IntAct/BioGRID) [PMID 35140242]; KMT2A (BioGRID) [PMID 24981860]; KMT2B (BioGRID) [PMID 24981860]; KMT2C (BioGRID) [PMID 24981860]; KMT2D (BioGRID) [PMID 24981860, 31076518]; KPNA1 (IntAct) [PMID 28877994]; KPNA2 (BioGRID) [PMID 33961781]; KPNA3 (IntAct) [PMID 28877994]; KPNB1 (IntAct) [PMID 28877994]; KYAT3 (BioGRID) [PMID 35831314]; LACTB (IntAct) [PMID 28877994]; LAD1 (IntAct) [PMID 28877994].
SETD1A interacts with LANCL1 (BioGRID) [PMID 31076518]; LARP1 (IntAct) [PMID 28877994]; LASP1 (IntAct) [PMID 28877994]; LBP (BioGRID) [PMID 21988832]; LDHA (IntAct) [PMID 28877994]; LDHB (IntAct) [PMID 28877994]; LGALS8 (IntAct) [PMID 28877994]; LIMA1 (IntAct) [PMID 28877994]; LIMCH1 (IntAct) [PMID 28877994]; LMNA (IntAct) [PMID 28877994]; LMNB1 (IntAct) [PMID 28877994]; LMO7 (IntAct) [PMID 28877994]; LRPAP1 (IntAct) [PMID 28877994]; LRPPRC (IntAct) [PMID 28877994]; LRRC59 (IntAct) [PMID 28877994]; LSM11 (IntAct) [PMID 28877994]; LSM14A (IntAct) [PMID 28877994]; LUZP1 (IntAct) [PMID 28877994]; MAD2L1 (BioGRID) [PMID 33961781]; MALSU1 (IntAct) [PMID 28877994]; MAP4 (IntAct) [PMID 28877994]; MAP7D2 (IntAct) [PMID 28877994]; MAPK1 (IntAct) [PMID 28877994]; MAPK14 (IntAct) [PMID 28877994]; MARCKS (IntAct) [PMID 28877994].
SETD1A interacts with MARCKSL1 (IntAct) [PMID 28877994]; MATR3 (IntAct) [PMID 28877994]; MBIP (BioGRID) [PMID 24981860]; MCM3 (IntAct) [PMID 28877994]; MCM5 (IntAct) [PMID 28877994]; MCM7 (BioGRID) [PMID 29474905]; MCRS1 (BioGRID) [PMID 24981860]; MDH1 (IntAct) [PMID 28877994]; MDH2 (IntAct) [PMID 28877994]; MDK (IntAct/BioGRID) [PMID 28514442, 33961781]; MED4 (IntAct) [PMID 28877994]; MEN1 (BioGRID) [PMID 24981860]; MFGE8 (IntAct) [PMID 28877994]; MICALL1 (IntAct) [PMID 28877994]; MISP (IntAct) [PMID 28877994]; MKI67 (IntAct/BioGRID) [PMID 26949251]; MOCOS (IntAct) [PMID 28877994]; MOV10 (IntAct) [PMID 28877994]; MPRIP (IntAct) [PMID 28877994]; MSI2 (IntAct) [PMID 28877994]; MTA2 (BioGRID) [PMID 31076518]; MTUS1 (IntAct) [PMID 28877994]; MTUS2 (IntAct) [PMID 28877994]; MVP (IntAct) [PMID 28877994]; MYB (IntAct/BioGRID) [PMID 20195357, 35140242].
SETD1A interacts with MYC (IntAct/BioGRID) [PMID 29467282, 35140242]; MYH9 (IntAct) [PMID 28877994]; MYL12B (IntAct) [PMID 28877994]; MYL6 (IntAct) [PMID 28877994]; MYO18A (IntAct) [PMID 28877994]; MYO1B (IntAct) [PMID 28877994]; MYO1D (IntAct) [PMID 28877994]; MYO6 (IntAct) [PMID 28877994]; MYOF (IntAct) [PMID 28877994]; NACA (IntAct) [PMID 28877994]; NAGK (IntAct) [PMID 28877994]; NAP1L1 (IntAct) [PMID 28877994]; NAPA (IntAct) [PMID 28877994]; NAPG (IntAct) [PMID 28877994]; NCBP1 (IntAct) [PMID 28877994]; NCL (IntAct) [PMID 28877994]; NCOA6 (BioGRID) [PMID 35831314]; NDE1 (IntAct) [PMID 28877994]; NDUFS2 (IntAct) [PMID 28877994]; NECAP1 (IntAct) [PMID 28877994]; NEK2 (BioGRID) [PMID 31076518]; NFIX (IntAct/BioGRID) [PMID 35140242]; NFKBIL1 (BioGRID) [PMID 33961781]; NFYC (IntAct/BioGRID) [PMID 35140242]; NHERF2 (IntAct) [PMID 28877994].
SETD1A interacts with NPM1 (IntAct) [PMID 28877994]; NR2C2 (BioGRID) [PMID 30463901]; NSF (IntAct) [PMID 28877994]; NUDC (IntAct) [PMID 28877994]; NUFIP2 (IntAct) [PMID 28877994]; NUMB (IntAct) [PMID 28877994]; NUP43 (BioGRID) [PMID 37689310]; NUP50 (IntAct/BioGRID) [PMID 26186194, 28514442, 33961781]; NWD1 (IntAct) [PMID 28877994]; OAS1 (IntAct) [PMID 28877994]; OAT (IntAct) [PMID 28877994]; OCLN (IntAct) [PMID 28877994]; OCRL (IntAct) [PMID 28877994]; OGT (IntAct/BioGRID) [PMID 23353889, 27705803, 28877994, 29474905, 31076518]; OLA1 (IntAct) [PMID 28877994]; OSBPL8 (IntAct) [PMID 28877994]; P4HB (IntAct) [PMID 28877994]; PA2G4 (IntAct) [PMID 28877994]; PABPC1 (IntAct) [PMID 28877994]; PACSIN2 (IntAct) [PMID 28877994]; PAICS (IntAct) [PMID 28877994]; PALM (IntAct) [PMID 28877994]; PALM2AKAP2 (IntAct) [PMID 28877994]; PALM3 (IntAct) [PMID 28877994]; PALS1 (IntAct) [PMID 28877994].
SETD1A interacts with PARP1 (BioGRID) [PMID 31076518]; PATL1 (IntAct) [PMID 28877994]; PAWR (IntAct) [PMID 28877994]; PAXIP1 (BioGRID) [PMID 24981860]; PBXIP1 (IntAct) [PMID 28877994]; PCBP1 (IntAct) [PMID 28877994]; PCBP2 (IntAct) [PMID 28877994]; PCNA (IntAct) [PMID 28877994]; PCNT (BioGRID) [PMID 31076518]; PCYT1A (IntAct) [PMID 28877994]; PDHA1 (IntAct) [PMID 28877994]; PDLIM1 (IntAct) [PMID 28877994]; PDLIM2 (IntAct) [PMID 28877994]; PES1 (IntAct/BioGRID) [PMID 28514442, 33961781]; PGD (IntAct) [PMID 28877994]; PGK1 (IntAct) [PMID 28877994]; PHB2 (IntAct) [PMID 28877994]; PHF20 (BioGRID) [PMID 24981860]; PHF20L1 (BioGRID) [PMID 24981860]; PHF5A (BioGRID) [PMID 31076518]; PHF8 (IntAct/DIP) [PMID 20622854]; PHGDH (IntAct) [PMID 28877994]; PICALM (IntAct) [PMID 28877994]; PIK3C2A (IntAct) [PMID 28877994]; PLBD1 (IntAct) [PMID 28877994].
SETD1A interacts with PLCD3 (BioGRID) [PMID 33961781]; PLEKHA4 (BioGRID) [PMID 31091453]; PLEKHA7 (IntAct) [PMID 28877994]; PLEKHG3 (IntAct) [PMID 28877994]; PLIN3 (IntAct) [PMID 28877994]; PLS1 (IntAct) [PMID 28877994]; PLS3 (IntAct) [PMID 28877994]; PNISR (BioGRID) [PMID 26344197]; PNN (IntAct) [PMID 28877994]; POLDIP2 (IntAct) [PMID 28877994]; POLR2A (BioGRID) [PMID 17998332]; POLR2C (BioGRID) [PMID 34079125]; PON2 (IntAct) [PMID 28877994]; POTEE (IntAct) [PMID 28877994]; PPA1 (IntAct) [PMID 28877994]; PPL (IntAct) [PMID 28877994]; PPME1 (IntAct) [PMID 28877994]; PPP1CA (IntAct) [PMID 28877994]; PPP1CB (IntAct) [PMID 28877994]; PPP1R12A (IntAct) [PMID 28877994]; PPP1R9B (IntAct) [PMID 28877994]; PPP2CB (IntAct) [PMID 28877994]; PPP2R1A (IntAct) [PMID 28877994]; PRKACA (IntAct) [PMID 28877994]; PRKAG1 (IntAct) [PMID 28877994].
SETD1A interacts with PRKDC (BioGRID) [PMID 31076518]; PRMT1 (IntAct) [PMID 28877994]; PRMT2 (IntAct/BioGRID) [PMID 26186194, 28514442, 33961781]; PRMT5 (IntAct) [PMID 28877994]; PROCR (IntAct) [PMID 28877994]; PRPF19 (BioGRID) [PMID 29474905]; PRPS1 (BioGRID) [PMID 26186194]; PRPS2 (BioGRID) [PMID 33961781]; PRPSAP2 (IntAct) [PMID 28877994]; PRSS8 (IntAct) [PMID 28877994]; PSMC5 (IntAct) [PMID 28877994]; PSMC6 (IntAct) [PMID 28877994]; PSMD11 (IntAct) [PMID 28877994]; PSMD13 (IntAct) [PMID 28877994]; PSMD6 (IntAct) [PMID 28877994]; PSMD7 (IntAct) [PMID 28877994]; PTBP1 (IntAct) [PMID 28877994]; PURA (IntAct) [PMID 28877994]; PYCR1 (BioGRID) [PMID 31076518]; QARS1 (IntAct) [PMID 28877994]; QPRT (IntAct) [PMID 28877994]; RAD18 (BioGRID) [PMID 31076518]; RAE1 (IntAct) [PMID 28877994]; RAI14 (IntAct) [PMID 28877994]; RALBP1 (IntAct) [PMID 28877994].
SETD1A interacts with RALY (IntAct) [PMID 28877994]; RARS1 (IntAct) [PMID 28877994]; RBBP4 (BioGRID) [PMID 31076518]; RBBP5 (IntAct/DIP/BioGRID/HPRD) [PMID 16253997, 17355966, 17998332, 20305087, 20516061, 21653943 and 14 more]; RBM4 (IntAct) [PMID 28877994]; RCN1 (IntAct) [PMID 28877994]; RDX (IntAct) [PMID 28877994]; REPS1 (IntAct) [PMID 28877994]; RERE (BioGRID) [PMID 24981860]; RFC4 (IntAct) [PMID 28877994]; RNH1 (IntAct) [PMID 28877994]; RP2 (IntAct) [PMID 28877994]; RPL37A (BioGRID) [PMID 24981860]; RPL4 (IntAct) [PMID 28877994]; RPL5 (IntAct) [PMID 28877994]; RPL6 (IntAct) [PMID 28877994]; RPLP0 (IntAct) [PMID 28877994]; RPN1 (IntAct) [PMID 28877994]; RPRD1B (IntAct) [PMID 28877994]; RPSA (IntAct) [PMID 28877994]; RRBP1 (IntAct) [PMID 28877994]; RSBN1 (IntAct/BioGRID) [PMID 28514442, 33961781]; RSPRY1 (IntAct) [PMID 28877994]; RTF2 (IntAct) [PMID 28877994]; RUVBL2 (BioGRID) [PMID 31076518].
SETD1A interacts with SAFB (IntAct) [PMID 28877994]; SDC4 (IntAct) [PMID 28877994]; SEC13 (IntAct) [PMID 28877994]; SEC23A (IntAct) [PMID 28877994]; SEC23B (IntAct) [PMID 28877994]; SEC24C (IntAct) [PMID 28877994]; SEH1L (IntAct) [PMID 28877994]; SEMA7A (IntAct) [PMID 28877994]; SEPHS1 (IntAct) [PMID 28877994]; SEPTIN2 (IntAct) [PMID 28877994]; SEPTIN7 (IntAct) [PMID 28877994]; SERPINB1 (IntAct) [PMID 28877994]; SERPINH1 (IntAct) [PMID 28877994]; SET (IntAct) [PMID 28877994]; SETD1B (BioGRID) [PMID 17355966, 24981860]; SF1 (IntAct) [PMID 28877994]; SFN (BioGRID) [PMID 29474905]; SFPQ (IntAct) [PMID 28877994]; SGF29 (IntAct) [PMID 28877994]; SGTA (IntAct) [PMID 28877994]; SH3GL1 (IntAct) [PMID 28877994]; SH3KBP1 (IntAct) [PMID 28877994]; SHKBP1 (IntAct) [PMID 28877994]; SIPA1L3 (IntAct) [PMID 28877994]; SIRT6 (BioGRID) [PMID 34244565].
SETD1A interacts with SLBP (IntAct) [PMID 28877994]; SLC2A1 (IntAct) [PMID 28877994]; SLC2A3 (IntAct) [PMID 28877994]; SLC3A2 (IntAct) [PMID 28877994]; SMARCA1 (BioGRID) [PMID 21653943]; SMC3 (BioGRID) [PMID 29474905]; SMN1 (IntAct) [PMID 28877994]; SMN2 (IntAct) [PMID 28877994]; SMPDL3B (IntAct) [PMID 28877994]; SMTN (IntAct) [PMID 28877994]; SNRNP70 (IntAct) [PMID 28877994]; SNW1 (IntAct) [PMID 28877994]; SNX9 (IntAct) [PMID 28877994]; SORBS1 (IntAct) [PMID 28877994]; SORBS2 (IntAct) [PMID 28877994]; SORBS3 (IntAct) [PMID 28877994]; SORD (IntAct) [PMID 28877994]; SPECC1 (IntAct) [PMID 28877994]; SPECC1L (IntAct) [PMID 28877994]; SPINT1 (IntAct) [PMID 28877994]; SPTAN1 (IntAct) [PMID 28877994]; SPTBN1 (IntAct) [PMID 28877994]; SQSTM1 (IntAct) [PMID 28877994]; SRC (IntAct) [PMID 28877994]; SRRM2 (IntAct) [PMID 28877994].
SETD1A interacts with SRRT (IntAct) [PMID 28877994]; SSB (IntAct) [PMID 28877994]; SSR1 (IntAct) [PMID 28877994]; STARD10 (IntAct) [PMID 28877994]; STOML2 (IntAct) [PMID 28877994]; STON2 (IntAct) [PMID 28877994]; STRAP (IntAct) [PMID 28877994]; STUB1 (IntAct) [PMID 28877994]; STX3 (IntAct) [PMID 28877994]; SUGP1 (IntAct) [PMID 28877994]; SUGT1 (IntAct) [PMID 28877994]; SULF2 (BioGRID) [PMID 33961781]; SUZ12 (BioGRID) [PMID 27634302]; SYNCRIP (IntAct) [PMID 28877994]; SYNJ1 (IntAct) [PMID 28877994]; SYNPO (IntAct) [PMID 28877994]; SYT2 (BioGRID) [PMID 33961781]; TAF6 (BioGRID) [PMID 35831314]; TALDO1 (IntAct) [PMID 28877994]; TARDBP (IntAct) [PMID 28877994]; TBC1D10B (BioGRID) [PMID 31076518]; TBC1D2 (IntAct) [PMID 28877994]; TBC1D4 (IntAct) [PMID 28877994]; TBL1XR1 (IntAct) [PMID 28877994]; TBL2 (IntAct) [PMID 28877994].
SETD1A interacts with TCEA1 (IntAct) [PMID 28877994]; TCERG1 (BioGRID) [PMID 29474905]; TCOF1 (IntAct) [PMID 28877994]; TERF2IP (BioGRID) [PMID 34079125]; TFG (IntAct) [PMID 28877994]; TFRC (IntAct) [PMID 28877994]; THG1L (IntAct) [PMID 28877994]; THOC6 (IntAct) [PMID 28877994]; TIMM50 (IntAct) [PMID 28877994]; TIPARP (BioGRID) [PMID 35439318]; TJP1 (IntAct) [PMID 28877994]; TJP2 (IntAct) [PMID 28877994]; TJP3 (IntAct) [PMID 28877994]; TMEM43 (IntAct) [PMID 28877994]; TMOD1 (IntAct) [PMID 28877994]; TMOD3 (IntAct) [PMID 28877994]; TMPO (IntAct) [PMID 28877994]; TNIP2 (BioGRID) [PMID 27609421]; TNKS1BP1 (IntAct) [PMID 28877994]; TNRC6A (IntAct) [PMID 28877994]; TNRC6B (IntAct) [PMID 28877994]; TOM1 (IntAct) [PMID 28877994]; TOMM40 (IntAct) [PMID 28877994]; TOP3B (BioGRID) [PMID 35748872]; TP53 (IntAct/BioGRID) [PMID 23870121, 29474905, 31076518].
SETD1A interacts with TP53BP1 (IntAct/BioGRID) [PMID 29656893, 31076518]; TPD52L2 (BioGRID) [PMID 31076518]; TPM1 (IntAct) [PMID 28877994]; TRA2B (BioGRID) [PMID 31076518]; TRIM21 (BioGRID) [PMID 31076518]; TRIM28 (IntAct/BioGRID) [PMID 28877994, 31076518]; TRIOBP (IntAct) [PMID 28877994]; TUBA1B (IntAct) [PMID 28877994]; TUFM (IntAct) [PMID 28877994]; TWF1 (IntAct) [PMID 28877994]; TWF2 (IntAct) [PMID 28877994]; UACA (IntAct) [PMID 28877994]; UBB (IntAct) [PMID 28877994]; UBXN1 (IntAct) [PMID 28877994]; UNC45A (IntAct) [PMID 28877994]; USF1 (BioGRID) [PMID 17846119, 21653943]; USP5 (IntAct) [PMID 28877994]; USP7 (IntAct) [PMID 28877994]; UVSSA (BioGRID) [PMID 22902626]; VCL (IntAct) [PMID 28877994]; VCP (IntAct) [PMID 28877994]; VIL1 (IntAct) [PMID 28877994]; VIRMA (BioGRID) [PMID 29507755]; VPS26A (IntAct) [PMID 28877994]; VPS37B (IntAct) [PMID 28877994].
SETD1A interacts with VTA1 (IntAct) [PMID 28877994]; WDR1 (IntAct) [PMID 28877994]; WDR18 (IntAct) [PMID 28877994]; WDR5 (IntAct/BioGRID) [PMID 15960975, 16253997, 17355966, 20305087, 22266653, 22665483 and 14 more]; WDR77 (IntAct/HPRD) [PMID 16253997, 28877994]; WDR82 (IntAct/BioGRID/HPRD) [PMID 16253997, 17355966, 17998332, 20516061, 23870121, 24981860 and 7 more]; WDR82P1 (BioGRID) [PMID 16253997]; XRCC1 (IntAct) [PMID 28877994]; XRCC5 (IntAct) [PMID 28877994]; XRCC6 (IntAct) [PMID 28877994]; XRN1 (IntAct) [PMID 28877994]; XRN2 (IntAct) [PMID 28877994]; YAP1 (IntAct) [PMID 28877994]; YBX1 (IntAct) [PMID 28877994]; YEATS2 (BioGRID) [PMID 24981860]; YES1 (IntAct) [PMID 28877994]; YWHAE (IntAct) [PMID 28877994]; YY1 (IntAct/BioGRID) [PMID 35140242]; ZBED1 (IntAct) [PMID 28877994]; ZCCHC3 (IntAct) [PMID 28877994]; ZNF207 (BioGRID) [PMID 26472760]; ZNF608 (BioGRID) [PMID 24981860]; ZNF703 (IntAct) [PMID 28877994]; ZNF784 (BioGRID) [PMID 33961781]; ZXDB (BioGRID) [PMID 33961781].
SETD1A interacts with ZZZ3 (BioGRID) [PMID 24981860].
SETD1A is in a complex with ASH2L (IntAct/CORUM) [PMID 12670868, 14681455, 17355966, 22266653, 23508102, 25998713 and 2 more]; CXXC1 (IntAct/CORUM) [PMID 12670868, 14681455, 17355966, 22266653, 23508102, 25998713 and 2 more]; DPY30 (IntAct/CORUM) [PMID 12670868, 14681455, 22266653, 23508102, 25998713, 26886794 and 1 more]; HCFC1 (IntAct/CORUM) [PMID 12670868, 14681455, 22266653, 23508102, 25998713, 26886794 and 1 more]; HCFC2 (IntAct/CORUM) [PMID 12670868, 14681455, 22266653, 23508102, 25998713, 26886794 and 1 more]; HDAC1 (CORUM) [PMID 12670868]; HDAC2 (CORUM) [PMID 12670868]; HSP90AA1 (CORUM) [PMID 12670868]; HSPA4 (CORUM) [PMID 12670868]; HSPA5 (CORUM) [PMID 12670868]; HSPA8 (CORUM) [PMID 12670868]; KAT8 (CORUM) [PMID 15960975]; KMT2A (CORUM) [PMID 15960975]; KMT2D (CORUM) [PMID 15960975]; OGT (CORUM) [PMID 12670868, 23508102]; RBBP4 (CORUM) [PMID 12670868]; RBBP5 (IntAct/CORUM) [PMID 12670868, 14681455, 15960975, 17355966, 22266653, 23508102 and 3 more]; RBBP7 (CORUM) [PMID 12670868]; RNF2 (CORUM) [PMID 15960975]; SAP30 (CORUM) [PMID 12670868]; SIN3A (CORUM) [PMID 12670868]; SIN3B (CORUM) [PMID 12670868]; SP1 (CORUM) [PMID 12670868]; SUDS3 (CORUM) [PMID 12670868]; TAF1 (CORUM) [PMID 15960975].
SETD1A is in a complex with TAF6 (CORUM) [PMID 15960975]; TAF9 (CORUM) [PMID 15960975]; WDR5 (IntAct/CORUM) [PMID 12670868, 14681455, 15960975, 17355966, 22266653, 23508102 and 3 more]; WDR82 (IntAct/CORUM) [PMID 12670868, 14681455, 17355966, 22266653, 23508102, 25998713 and 2 more].